regulation of protein dephosphorylation (GO:0035304)
Caenorhabditis elegans, WormEnrichr library GO Biological Process AutoRIF

Set type: genes linked to the term through PubMed papers that mention both

Genes (20):
- age-1 (Phosphatidylinositol 3-kinase age-1)
- cbs-2 (Putative cystathionine beta-synthase cbs-2)
- cdc-25.1 (M-phase inducer phosphatase cdc-25.1)
- cdk-1 (Cyclin-dependent kinase 1)
- clh-3 (Chloride channel protein;Chloride channel protein clh-3)
- daf-16 (Forkhead box protein O)
- daf-18 (Phosphatidylinositol 3,4,5-trisphosphate 3-phosphatase and dual-specificity protein phosphatase daf-18)
- daf-2 (Insulin-like receptor subunit beta;Protein kinase domain-containing protein;receptor protein-tyrosine kinase)
- egg-4 (Inactive protein-tyrosine phosphatase egg-4)
- egg-5 (Inactive protein-tyrosine phosphatase egg-5)
- gck-3 (Germinal center kinase 3)
- gsp-1 (Serine/threonine-protein phosphatase PP1-alpha)
- gsp-2 (Serine/threonine-protein phosphatase PP1-beta)
- lin-45 (Raf homolog serine/threonine-protein kinase)
- mbk-2 (Dual specificity tyrosine-phosphorylation-regulated kinase mbk-2)
- mex-5 (Zinc finger protein mex-5)
- paa-1 (putative serine/threonine-protein phosphatase PP2A regulatory subunit)
- pph-5 (Serine/threonine specific protein phosphatases domain-containing protein;Serine/threonine-protein phosphatase 5)
- pptr-1 (Serine/threonine-protein phosphatase 2A regulatory subunit pptr-1)
- rsa-1 (Serine/threonine-protein phosphatase 2A regulatory subunit rsa-1)
